Organism: Mus musculus
Source: TISSUES (Jensen lab), knowledge channel; confidence from 1 to 5
Aspect: BrendaTissueOBO

Genes annotated directly: confidence 4, UniProtKB-RC (62):
Mapk9, Sh3kbp1, Ola1, Ran, Uqcc1, Mrpl35, Pde4a, Cldn6, Aptx, Traf4, Taf1b, Mlx, Txndc9, Appl1, Snap47, Ssr2, Rpap1, Trdmt1, Brinp1, Ptges, Parl, Rpl15, Sim1, Katnbl1, Ddx42,
Tek, Slc25a40, Scarb1, Morf4l2, Atg5, Tigd3, Tmem134, Ccdc134, Vma21, Ndufab1, Grtp1, Atic, Zdhhc6, Slc9d1, Eif3b, N4bp3, Rab5a, Pdcd7, Mospd2, Atg2b, Tmem9, Smyd3, Mapk14, Zfp42, Tdrd12,
Zfp57, Dolpp1, Nthl1, Ccdc125, Xrcc5, Setd3, Tiprl, Sae1, Lmf1, Klf4, Lefty1, Mapk8

Term: embryonic stem cell
Totipotent cell cultured from early embryo. Have the advantage that following modification in vitrothey can be used to produce chimeric embryos and thus transgenic animals.
Identifier: BTO:0001086
Parent terms: is a pluripotent stem cell; part of embryo
